microRNA set: Dgke
Species: Mus musculus
Database: miEAA, NPInter mature

microRNAs (4):
mmu-miR-1a-3p, mmu-miR-211-5p, mmu-miR-338-3p, mmu-miR-505-3p
